# down in cancer

Organism: Homo sapiens
Source: Enrichr library Enrichr Users Contributed Lists 2020
Set type: gene lists contributed by users
Resource: https://maayanlab.cloud/Enrichr

Genes (570):
SLC45A4 PRKAR2B CHPF2 TYMP SLC30A9 GRAMD1B CEP68 TRAF3IP2 NOP58 CTNNA1 PSMC4 DBF4 C6 FBXL3 GCFC2 FAM76A AP2B1 GCLC CTNS MRPS10 METTL13 PRSS8 SS18L2 HIVEP2 GABARAPL2
PHLDB1 SLC4A8 CEACAM21 BTBD7 LASP1 VPS41 BOD1L1 ACAA1 KCNQ1 MYCBP2 OPN3 UHRF1 CACNA2D2 ZC3H11A HCCS VIM FARP2 ATP11B LETMD1 DERA STAU2 MRC2 ABHD5 SEMA3B SNAPC1
MAP4K3 PCGF2 QSER1 ATP6V1H SPAST RNF19A IFT88 AP2S1 CCL26 PRSS22 SLC7A14 SEC61A1 IL20RA NOP16 NCDN VRK2 PHF7 SPATA20 CDKL5 HSF2 TENM1 NEDD4L ZNF800 ARHGAP31 PDK4
KDM7A PNKP FMO3 CTPS2 COPZ2 GRN USP36 USE1 ZFYVE16 CCAR1 PARP3 NFE2L3 CYTH3 VEZT PLXND1 GAS7 PPP5C ELAC2 WDR37 SPPL2B ARID4B YAF2 MFAP3 SEMA3F USP2
PTPRU RALA NIPAL3 CFTR SNAI2 NDUFAB1 ZZZ3 CDK11B REV3L PRKCH SLC25A5 MBTPS2 RBM5 CCDC124 HMGB3 PRSS21 DBNDD1 MRI1 TG CLEC16A DNAH5 ABCF2 PPP1R3F HHATL KDM5D
USP13 DDX12P CCL18 SPDL1 PLEKHG6 ZFR MDH1 TLL1 STPG1 MAP3K14 EPN3 NR2E3 SYPL1 WWTR1 FLYWCH1 CCL3L3 TBC1D23 IYD FYN TBPL1 MMP25 CLK1 PITHD1 FAM13B FHL1
RPAP3 SEC63 VCL NME1-NME2 STRAP VPS13D ISL1 PLEKHH1 MAPK9 RFC1 PRDM11 PHTF2 CUL3 AOC1 CCDC88C PSMB1 TRAF1 MGST1 DSG2 M6PR TNFRSF1B SPATA7 HDAC9 CNTN1 TAB2
ALDH18A1 MAP4K5 KDM1A ZCCHC8 PLEKHB1 JADE2 TFPI HEBP1 RNH1 ATP6V0A1 NISCH KIF1B RNF10 TRAPPC6A IKZF2 MAP4 DCN MRPL43 NME2P1 SLC25A39 CDK11A WIZ POMT2 NRXN3 CELF2
TRIO CD74 USH2A RAI14 MPHOSPH9 TMSB10 PIGQ CCL3 PTGER3 RANBP2 TRIT1 XYLT2 SEMA3G ASB4 DGKG PLAUR SYT13 DDX11L8 ANAPC4 DNAJC11 BCAR1 CACNA1G ALS2 MSL3 LAMC2
ABCB4 MSR1 BAIAP2L1 HECW1 FOXN3 SAMD4A IFNGR1 MSMO1 TTC27 SLC6A13 PEX3 IGF1 MAMLD1 ZNF280C HERPUD1 BAIAP3 THRAP3 MPND ANO2 CROT GABRA1 MATK INPP4A CREBBP RANBP3
CYBA RWDD2A MYO16 RCN1 VAMP3 SLC7A2 NDUFS1 FAM184B PHLPP2 WNK1 TNFRSF17 ALG1 IDS AIFM2 FMO1 HGF R3HDM1 GGNBP2 RC3H2 MXD1 TMEM98 CENPQ PIK3CB MED17 ERP44
POLR2J2 FAS UBA6 CDH1 OFD1 FOXC1 PUM2 SNRNP40 CYP51A1 DHX33 TSR3 NCAPH2 STARD3NL PARP12 IFRD1 TYROBP PHF21B EIF2AK2 MYOM2 GLT8D1 TFAP2B RRAGD SCMH1 TDP1 CLCA4
POLR2J CLDN11 KCNG1 ADAM22 ARHGAP33 AASS ST7L DEPDC1B NUP160 NSMAF LAMA3 RECQL ELOVL5 QPCTL RRM2B PER3 AK2 TMEM132A COL11A1 HSD17B6 METTL24 SLC7A9 ATP2C1 PNPLA6 GDE1
TFB1M CAPN1 PIAS1 FUT8 RFC2 AGPS SYT7 CLCN6 TSPAN9 DPF1 APBA2 SYNRG SERPINB4 ELN YBX2 NDUFAF7 METTL1 KITLG MAP2K3 MYLIP CYFIP2 PLEKHO1 ARID4A BIRC3 TBC1D22A
RAB27B DEPDC1 KRIT1 PSD FBXO42 ALOX5 PAFAH1B1 RUFY3 H6PD GAB2 PROM1 THOC3 CUL7 POLR3B WAS SELE EHD2 LAMP2 IL17RB ANLN ZFP64 TBXAS1 LUC7L SLC39A9 TMCC3
CDKL3 ENTPD2 MCUR1 GDI2 OSBPL5 BCLAF1 RABGAP1 GEMIN8 MAP3K9 TMEM176A DYRK4 LAP3 RPUSD1 ABCC2 YBX3 UQCRC1 SNX1 SH2D2A SZRD1 ALG1L2 DNASE1L1 ABCF2-H2BK1 POLR3E MNAT1 ADIPOR2
ZC3H11B PHF23 MED24 VCAN FLT4 CPS1 E2F2 LIG3 NME2 POLA2 RAD52 PKD1 LIMA1 LARS2 VTA1 NLRP7 RB1CC1 KPNA6 BRD9 GLRX2 SH3YL1 ARAP2 PHPT1 BAD TOMM34
CALCOCO1 AQR ATP2B4 CHDH GPRC5A NRIP2 SLC38A5 FSTL4 KMT2E MBTD1 STYK1 NOS2 RASGRF1 CELSR3 BAZ1B SPAG9 CYP26B1 JARID2 ERCC1 FAM114A2 CYP46A1 ANGEL1 ALAS1 PREX2 TTC17
RALBP1 LYPLA2 BRCA1 DCBLD2 FUZ ITGA3 CYP24A1 SRD5A2 RUNX3 PAX7 TIMP2 UFL1 ADAMTS6 RNF216 CYB561 MEOX1 STAP1 BAK1 PDK2 CD99 PGM3 ACSM3 RRP12 OSBPL7 ICA1
MKS1 SARM1 ADAM28 SKAP2 YTHDC2 CD22 CD6 SLC22A16 HSPA5 LTF HHAT TBXA2R NUDCD3 MAD1L1 AP5M1 RANBP9 UBE3C GTF2IRD1 SNX11 RELT POLQ LY75 LSG1 UPF1 GIPR
NUB1 ZNF207 CSDE1 FGR RETSAT NR1H3 APBA3 TEAD3 RSF1 ZNF839 ARHGAP44 KLHL13 CDC27 PPP1R12A MPC1 NCAPD2 PRICKLE3 TRAF3IP3 CC2D2A VSIG2 DDX11 AKAP11 SRCIN1 SLC13A2 POU2F2
YIPF1 CP RIMBP2 POLR2J3 MTMR11 CCDC28A XK LTBP1 NLRP2 SERPINB3 ARF5 AGPAT4 COL9A2 TARBP1 DVL2 PTCD2 ATP1A2 SERPINB1 MAN2B2 MIPEP RAD51 SOX8 ARID1B LRRC23 CAPG
PIK3C2A LY75-CD302 B4GALT7 SCIN SLAMF7 RHOBTB2 ATP9A RPS20 MLXIPL AKAP8L GAB4 DKK3 CIAPIN1 DAPK2 UTP18 STAB1 DEF6 RNF14 CCL3L1 CD44
